Set: Muscular fasciculation
Species: Homo sapiens
Database: Enrichr library DisGeNET
Set type: genes associated with a disease
Resource: https://www.disgenet.org

Genes (49):
UCHL1, AR, TFG, PNPLA2, EGFR, LRSAM1, BCHE, FBXO38, LY6E, VCP, PSAP, SQSTM1, HEXB, CHCHD10, SOX10, ANO10, L1CAM, PPT1, GLI3, TBK1, VAPB, SPG11, CNTN5, MORC2, SLC6A5,
GPHN, CHMP2B, HINT1, GLRA1, FUS, PFN1, CNTN4, KIF1C, CNTN6, GLRB, HSPB1, SOD1, ARFGEF2, BBS2, BBS4, ATXN2, VRK1, CNTN2, MAGEL2, SCN4A, GLA, NDN, ANOS1, FEZ1
